microRNA set: positive regulation of cell migration by vascular endothelial growth factor signaling pathway (GO:0038089)
Species: Homo sapiens
Database: miEAA, GO Annotations indirect mature

microRNAs (91):
hsa-miR-211-3p, hsa-miR-519d-3p, hsa-miR-3150b-3p, hsa-miR-6509-3p, hsa-miR-570-3p, hsa-miR-765, hsa-miR-27a-3p, hsa-miR-548e-5p, hsa-miR-34a-5p, hsa-miR-4668-5p, hsa-miR-193b-5p, hsa-miR-658, hsa-miR-500a-3p, hsa-miR-4444, hsa-miR-4786-5p, hsa-miR-363-3p, hsa-miR-6754-5p, hsa-miR-924, hsa-miR-7151-3p, hsa-miR-10b-5p, hsa-miR-7155-5p, hsa-miR-3202, hsa-miR-30d-5p, hsa-miR-93-5p, hsa-miR-30c-5p,
hsa-miR-6849-3p, hsa-miR-6855-5p, hsa-miR-5589-5p, hsa-miR-101-3p, hsa-let-7b-5p, hsa-miR-7106-5p, hsa-miR-1289, hsa-miR-4309, hsa-miR-4270, hsa-miR-1287-5p, hsa-miR-655-5p, hsa-miR-32-5p, hsa-miR-181a-2-3p, hsa-miR-582-5p, hsa-miR-9-5p, hsa-miR-7-5p, hsa-miR-544b, hsa-miR-5196-5p, hsa-miR-5685, hsa-miR-4690-3p, hsa-miR-4731-5p, hsa-miR-6765-3p, hsa-miR-92a-3p, hsa-miR-25-3p, hsa-miR-204-3p,
hsa-miR-324-5p, hsa-miR-5702, hsa-miR-4438, hsa-miR-3170, hsa-miR-3622b-3p, hsa-miR-20a-5p, hsa-miR-3179, hsa-miR-663a, hsa-miR-30e-5p, hsa-miR-4441, hsa-miR-409-3p, hsa-miR-4784, hsa-miR-3135b, hsa-miR-30a-5p, hsa-miR-30b-5p, hsa-miR-6807-5p, hsa-miR-137-3p, hsa-miR-6872-3p, hsa-miR-4747-5p, hsa-miR-4294, hsa-miR-582-3p, hsa-miR-3692-5p, hsa-miR-3622a-3p, hsa-miR-3198, hsa-miR-199a-5p,
hsa-miR-106b-5p, hsa-miR-181d-5p, hsa-miR-125b-5p, hsa-miR-4433a-3p, hsa-miR-25-5p, hsa-miR-18a-3p, hsa-miR-6825-5p, hsa-miR-5584-5p, hsa-miR-367-3p, hsa-miR-7162-3p, hsa-miR-4646-5p, hsa-miR-4768-3p, hsa-miR-20b-5p, hsa-miR-17-5p, hsa-miR-181b-5p, hsa-miR-92b-3p
